GO term: negative regulation of receptor guanylyl cyclase signaling pathway
Species: Xenopus tropicalis
Database: Gene Ontology annotations
Description: Any process that decreases the rate, frequency or extent of receptor guanylyl cyclase signaling pathway.
Identifier: GO:0010754
Synonyms: negative regulation of cGMP-mediated signalling
Parent terms: is a negative regulation of signal transduction
Regulates: negatively regulates receptor guanylyl cyclase signaling pathway
Aspect: biological process
Evidence codes: IBA biological aspect of ancestor

Genes annotated directly (2):
- pde10a (phosphodiesterase 10A): involved in, IBA
- pde2a (phosphodiesterase 2A): involved in, IBA
